# sgsh

Organism: Homo sapiens
Source: Harmonizome dataset GeneRIF Biological Term Annotations
Set type: biological term
Association: gene-biological term associations from literature-supported statements describing functions of genes
Measurement: association by literature curation

N-sulfoglucosamine sulfohydrolase. This gene encodes one of several enzymes involved in the lysosomal degradation of heparan sulfate. Mutations in this gene are associated with Sanfilippo syndrome A, one type of the lysosomal storage disease mucopolysaccaridosis III, which results from impaired degradation of heparan sulfate. Transcripts of varying sizes have been reported but their biological validity has not been determined. [provided by RefSeq, Jul 2008] (NCBI Entrez Gene Database, 6448)

Genes (2):
NAGLU, SGSH
